Organism: Mus musculus
Source: Alliance of Genome Resources disease annotations
Evidence codes: IEA electronic annotation; TAS traceable author statement

Associated genes (3):
- Galns (galactosamine (N-acetyl)-6-sulfatase): implicated, TAS (Galns<tm1Toma>) PMID:14583446
- Glb1 (galactosidase, beta 1): implicated via orthology, IEA based on GLB1 (Hsa)
- Ccl11 (C-C motif chemokine ligand 11): marker via orthology, IEA based on CCL11 (Hsa)

Disease: mucopolysaccharidosis IV
A mucopolysaccharidosis characterized by a deficiency of the lysosomal enzymes galactose 6-sulfate sulfatase (Type A) or beta-galactosidase (Type B) needed to break down the keratan sulfate sugar chain.
Identifier: DOID:12804
Synonyms: deficiency of chondroitinsulphatase; deficiency of N-acetylgalactosamine-6-sulphatase; eccentro osteochondrodysplasia; eccentroosteochondrodysplasia; Eccentroosteochondrodysplasias; eccentro-osteochondrodysplasias
Parent terms: is a mucopolysaccharidosis
Child terms with annotated genes: mucopolysaccharidosis IVA (1); mucopolysaccharidosis type IVB (1)
